TG(16:1(9Z)/20:2n6/18:2(9Z,12Z))
Homo sapiens, Harmonizome dataset HMDB Metabolites of Enzymes

Link: http://www.hmdb.ca/metabolites/HMDB48794
Set type: metabolite
Association: protein-metabolite associations by manual literature curation
Measurement: association by literature curation

Genes (34):
- LIPA (lipase A, lysosomal acid type)
- PNLIPRP2 (pancreatic lipase related protein 2 (gene/pseudogene))
- LPL (lipoprotein lipase)
- MTTP (microsomal triglyceride transfer protein)
- CPT1B (carnitine palmitoyltransferase 1B)
- CES1 (carboxylesterase 1)
- MGLL (monoglyceride lipase)
- PNPLA3 (patatin like domain 3, 1-acylglycerol-3-phosphate O-acyltransferase)
- APOE (apolipoprotein E)
- CD36 (CD36 molecule (CD36 blood group))
- MOGAT1 (monoacylglycerol O-acyltransferase 1)
- APOA5 (apolipoprotein A5)
- P4HB (prolyl 4-hydroxylase subunit beta)
- LIPC (lipase C, hepatic type)
- APOA1 (apolipoprotein A1)
- CPT2 (carnitine palmitoyltransferase 2)
- MOGAT2 (monoacylglycerol O-acyltransferase 2)
- APOA4 (apolipoprotein A4)
- PNPLA4 (patatin like domain 4, phospholipase and triacylglycerol lipase)
- APOC3 (apolipoprotein C3)
- APOB (apolipoprotein B)
- MOGAT3 (monoacylglycerol O-acyltransferase 3)
- DGAT1 (diacylglycerol O-acyltransferase 1)
- DGAT2 (diacylglycerol O-acyltransferase 2)
- CPT1A (carnitine palmitoyltransferase 1A)
- PNLIPRP1 (pancreatic lipase related protein 1)
- SLC27A1 (solute carrier family 27 member 1)
- LIPE (lipase E, hormone sensitive type)
- CETP (cholesteryl ester transfer protein)
- LIPF (lipase F, gastric type)
- PNLIP (pancreatic lipase)
- CEL (carboxyl ester lipase)
- LIPG (lipase G, endothelial type)
- PLB1 (phospholipase B1)
